Organism: Mus musculus
Source: TransmiR v3, ChIP-seq

Level 1: binding at a predicted promoter (178):
mmu-mir-3093, mmu-mir-141, mmu-mir-5119, mmu-mir-496b, mmu-mir-3080, mmu-mir-182, mmu-mir-6347, mmu-mir-6406, mmu-mir-7240, mmu-mir-3102, mmu-mir-718, mmu-mir-23a, mmu-mir-3473c, mmu-mir-7094-1, mmu-mir-6539, mmu-mir-6972, mmu-mir-96, mmu-mir-3968, mmu-mir-7055, mmu-mir-5136, mmu-mir-6995, mmu-mir-5130, mmu-mir-142a, mmu-mir-8109, mmu-mir-8099-1,
mmu-let-7k, mmu-mir-1945, mmu-mir-24-2, mmu-let-7e, mmu-mir-6358, mmu-mir-219a-1, mmu-mir-326, mmu-mir-12194, mmu-mir-5620, mmu-mir-204, mmu-mir-6899, mmu-mir-1271, mmu-mir-129-2, mmu-mir-125b-1, mmu-mir-23b, mmu-mir-5615-2, mmu-mir-6956, mmu-mir-7688, mmu-mir-8111, mmu-mir-7005, mmu-mir-6939, mmu-mir-1970c, mmu-mir-99b, mmu-mir-126a, mmu-mir-7676-2,
mmu-mir-8096, mmu-mir-7216, mmu-mir-7666, mmu-mir-10b, mmu-mir-3086, mmu-mir-7656, mmu-mir-6974, mmu-mir-7227, mmu-mir-3089, mmu-mir-7220, mmu-mir-1970b, mmu-mir-1946b, mmu-mir-6926, mmu-mir-7212, mmu-mir-7681, mmu-mir-27b, mmu-mir-12197, mmu-mir-15a, mmu-mir-5135, mmu-mir-12180, mmu-mir-3100, mmu-mir-3079, mmu-mir-1956, mmu-mir-212, mmu-mir-6376,
mmu-mir-8105, mmu-mir-9718, mmu-mir-695, mmu-mir-6924, mmu-mir-6927, mmu-mir-12201, mmu-mir-6346, mmu-mir-125b-2, mmu-mir-187, mmu-mir-7b, mmu-mir-8113, mmu-mir-130c, mmu-mir-1199, mmu-mir-24-1, mmu-mir-12192, mmu-mir-200c, mmu-mir-5129, mmu-mir-7679, mmu-mir-505, mmu-mir-7683, mmu-mir-5104b, mmu-mir-195a, mmu-mir-219a-2, mmu-mir-3083, mmu-mir-1941,
mmu-mir-875, mmu-mir-760, mmu-mir-670, mmu-mir-1900, mmu-mir-12198, mmu-mir-3083b, mmu-mir-196a-1, mmu-mir-804, mmu-mir-762, mmu-mir-8120, mmu-mir-7658, mmu-mir-12202, mmu-mir-6546, mmu-mir-6957, mmu-mir-592, mmu-mir-12186, mmu-mir-1932, mmu-mir-497b, mmu-mir-9-1, mmu-mir-7085, mmu-mir-7012, mmu-mir-599, mmu-mir-12188, mmu-mir-484, mmu-mir-12193,
mmu-mir-101c, mmu-mir-7080, mmu-mir-1231, mmu-mir-7094-2, mmu-mir-3965, mmu-mir-8091, mmu-mir-6982, mmu-mir-7027, mmu-mir-5126, mmu-mir-12196, mmu-mir-7673, mmu-mir-1668, mmu-mir-6953, mmu-mir-21c, mmu-mir-132, mmu-mir-6537, mmu-mir-338, mmu-mir-3058, mmu-mir-7210, mmu-mir-21a, mmu-mir-137, mmu-mir-152, mmu-mir-5615-1, mmu-mir-5103, mmu-mir-125a,
mmu-mir-12191, mmu-mir-183, mmu-mir-7653, mmu-mir-16-1, mmu-mir-12185, mmu-mir-1955, mmu-mir-7233, mmu-mir-688, mmu-mir-12187, mmu-mir-7088, mmu-mir-497a, mmu-mir-7047, mmu-mir-5627, mmu-mir-27a, mmu-mir-6236, mmu-mir-7671, mmu-mir-138-2, mmu-mir-713, mmu-mir-12178, mmu-mir-9b-2, mmu-mir-12206, mmu-let-7i, mmu-mir-9-3, mmu-mir-7007, mmu-mir-12181,
mmu-mir-7235, mmu-mir-8115, mmu-mir-6409

Level 2: binding at a promoter supported by high-throughput data (472):
mmu-mir-6925, mmu-mir-330, mmu-mir-3087, mmu-mir-207, mmu-mir-6897, mmu-mir-3098, mmu-mir-6769b, mmu-mir-1b, mmu-mir-6986, mmu-mir-18a, mmu-mir-6919, mmu-mir-185, mmu-mir-6934, mmu-mir-697, mmu-mir-491, mmu-mir-6930, mmu-mir-5616, mmu-mir-7117, mmu-mir-7083, mmu-mir-7029, mmu-mir-1249, mmu-mir-7042, mmu-mir-6987, mmu-let-7f-1, mmu-mir-1950,
mmu-mir-1943, mmu-mir-6903, mmu-mir-92a-1, mmu-mir-6985, mmu-mir-7000, mmu-mir-3112, mmu-mir-3066, mmu-mir-3113, mmu-mir-568, mmu-mir-7059, mmu-mir-7054, mmu-mir-6989, mmu-mir-7036a, mmu-mir-6905, mmu-mir-150, mmu-mir-1947, mmu-mir-181b-2, mmu-mir-1930, mmu-mir-6920, mmu-mir-1192, mmu-mir-6914, mmu-mir-219b, mmu-mir-6962, mmu-mir-3057, mmu-mir-3473g,
mmu-mir-5622, mmu-mir-6407, mmu-mir-7032, mmu-mir-28a, mmu-mir-1933, mmu-mir-33, mmu-mir-223, mmu-mir-7063, mmu-mir-574, mmu-mir-3473f, mmu-mir-8106, mmu-mir-7071, mmu-mir-29c, mmu-mir-211, mmu-mir-186, mmu-mir-7026, mmu-mir-6387, mmu-mir-7028, mmu-mir-16-2, mmu-mir-1967, mmu-mir-698, mmu-mir-6984, mmu-mir-8095, mmu-mir-361, mmu-mir-546,
mmu-mir-3535, mmu-mir-5116, mmu-mir-7667, mmu-mir-5623, mmu-mir-8119, mmu-mir-6915, mmu-mir-671, mmu-mir-7034, mmu-mir-6991, mmu-mir-6996, mmu-mir-7041, mmu-mir-191, mmu-mir-6913, mmu-mir-6359, mmu-mir-103-2, mmu-mir-7665, mmu-mir-3620, mmu-mir-331, mmu-mir-25, mmu-mir-7016, mmu-mir-6976, mmu-mir-709, mmu-mir-219c, mmu-mir-5621, mmu-mir-7039,
mmu-mir-7119, mmu-mir-8104, mmu-mir-6978, mmu-mir-1962, mmu-mir-7051, mmu-mir-3154, mmu-mir-7662, mmu-mir-7677, mmu-mir-7659, mmu-mir-1306, mmu-mir-7082, mmu-mir-6936, mmu-mir-103-1, mmu-mir-719, mmu-mir-92b, mmu-mir-8094, mmu-mir-199a-1, mmu-mir-7040, mmu-mir-678, mmu-mir-6961, mmu-mir-744, mmu-mir-7243, mmu-mir-106b, mmu-mir-6931, mmu-mir-7654,
mmu-mir-7682, mmu-mir-5100, mmu-mir-3088, mmu-mir-31, mmu-mir-210, mmu-mir-7649, mmu-mir-7049, mmu-mir-1893, mmu-mir-6935, mmu-mir-6959, mmu-mir-7035, mmu-mir-6345, mmu-mir-7068, mmu-mir-320, mmu-mir-1949, mmu-mir-1291, mmu-mir-6963, mmu-mir-7674, mmu-mir-707, mmu-mir-6992, mmu-mir-7655, mmu-mir-20a, mmu-mir-6418, mmu-let-7d, mmu-mir-5121,
mmu-mir-7038, mmu-mir-3076, mmu-mir-7037, mmu-mir-6958, mmu-mir-3474, mmu-mir-6970, mmu-mir-7008, mmu-mir-339, mmu-mir-1902, mmu-mir-6994, mmu-mir-7646, mmu-mir-7672, mmu-mir-6945, mmu-mir-1843b, mmu-mir-1934, mmu-mir-7064, mmu-mir-7661, mmu-mir-7022, mmu-mir-6374, mmu-mir-1958, mmu-mir-15b, mmu-mir-6353, mmu-mir-6921, mmu-mir-5132, mmu-mir-5624,
mmu-mir-1903, mmu-mir-1929, mmu-mir-8093, mmu-mir-193a, mmu-mir-6516, mmu-mir-7115, mmu-mir-3084-2, mmu-mir-7079, mmu-mir-3095, mmu-mir-6960, mmu-mir-7031, mmu-mir-9769, mmu-let-7a-1, mmu-mir-2861, mmu-mir-3068, mmu-mir-3572, mmu-mir-199b, mmu-mir-6946, mmu-mir-6933, mmu-mir-1948, mmu-mir-7033, mmu-mir-1839, mmu-mir-6966, mmu-mir-7061, mmu-mir-6975,
mmu-mir-8102, mmu-mir-3075, mmu-mir-5133, mmu-mir-1894, mmu-mir-155, mmu-mir-8114, mmu-mir-188, mmu-mir-5709, mmu-mir-1936, mmu-mir-3473a, mmu-mir-1938, mmu-mir-6967-2, mmu-mir-1190, mmu-mir-1982, mmu-let-7g, mmu-mir-598, mmu-mir-6942, mmu-mir-3473e, mmu-mir-3062, mmu-mir-145a, mmu-mir-6922, mmu-mir-6952, mmu-mir-7089, mmu-mir-7013, mmu-mir-6928,
mmu-mir-763, mmu-mir-30c-2, mmu-mir-5113, mmu-mir-6929, mmu-mir-701, mmu-mir-7014, mmu-mir-34b, mmu-mir-706, mmu-mir-6910, mmu-mir-3097, mmu-mir-6954, mmu-mir-7670, mmu-mir-3069, mmu-mir-7238, mmu-mir-6988, mmu-mir-6918, mmu-mir-7669, mmu-mir-6993, mmu-mir-5098, mmu-mir-664, mmu-mir-7043, mmu-mir-1966, mmu-mir-6932, mmu-mir-6943, mmu-mir-343,
mmu-mir-153, mmu-mir-6999, mmu-mir-3092, mmu-mir-342, mmu-mir-1964, mmu-mir-7116, mmu-mir-340, mmu-mir-7077, mmu-mir-147, mmu-mir-214, mmu-mir-3101, mmu-mir-704, mmu-mir-6955, mmu-mir-6898, mmu-mir-7647, mmu-mir-5618, mmu-mir-324, mmu-mir-101b, mmu-mir-3094, mmu-mir-107, mmu-mir-7015, mmu-mir-6399, mmu-mir-702, mmu-mir-146a, mmu-mir-7017,
mmu-mir-19a, mmu-mir-5128, mmu-mir-1942, mmu-mir-5104, mmu-mir-350, mmu-mir-5106, mmu-mir-7070, mmu-let-7a-2, mmu-mir-6990, mmu-mir-6904, mmu-mir-98, mmu-mir-30a, mmu-mir-6911, mmu-mir-7081, mmu-mir-7058, mmu-mir-6977, mmu-mir-30c-1, mmu-mir-100, mmu-mir-1898, mmu-mir-7023, mmu-mir-1951, mmu-mir-22, mmu-mir-1931, mmu-mir-29a, mmu-mir-218-2,
mmu-mir-151, mmu-mir-5046, mmu-mir-8107, mmu-mir-5107, mmu-mir-7036b, mmu-mir-877, mmu-mir-7009, mmu-mir-7660, mmu-mir-6979, mmu-mir-532, mmu-mir-761, mmu-mir-5122, mmu-mir-8103, mmu-mir-6964, mmu-mir-7652, mmu-mir-26b, mmu-mir-7236, mmu-mir-6916, mmu-mir-5101, mmu-mir-705, mmu-mir-1198, mmu-mir-3618, mmu-mir-128-1, mmu-mir-7024, mmu-mir-6947,
mmu-mir-93, mmu-mir-301b, mmu-mir-17, mmu-mir-5125, mmu-mir-148b, mmu-mir-7065, mmu-mir-3960, mmu-mir-6901, mmu-mir-7001, mmu-mir-8100, mmu-mir-7219, mmu-mir-29b-2, mmu-mir-692-1, mmu-mir-3103, mmu-mir-3473d, mmu-mir-5114, mmu-mir-425, mmu-mir-7045, mmu-mir-8101, mmu-mir-7237, mmu-mir-7060, mmu-mir-345, mmu-mir-6912, mmu-mir-7091, mmu-mir-6968,
mmu-mir-181b-1, mmu-mir-6896, mmu-mir-693, mmu-mir-874, mmu-mir-101a, mmu-mir-7090, mmu-mir-5124a, mmu-mir-3569, mmu-mir-26a-2, mmu-let-7f-2, mmu-mir-3081, mmu-mir-423, mmu-mir-7687, mmu-mir-30e, mmu-mir-128-2, mmu-mir-7053, mmu-mir-687, mmu-mir-681, mmu-mir-378a, mmu-mir-501, mmu-mir-8092, mmu-mir-6907, mmu-mir-5134, mmu-mir-7002, mmu-mir-7078,
mmu-mir-7675, mmu-mir-6997, mmu-mir-3061, mmu-mir-7030, mmu-mir-7052, mmu-mir-6998, mmu-mir-148a, mmu-mir-1892, mmu-mir-7048, mmu-mir-7021, mmu-mir-7003, mmu-mir-1191a, mmu-mir-1843a, mmu-mir-1927, mmu-mir-7578, mmu-mir-7231, mmu-mir-7084, mmu-mir-3060, mmu-mir-6538, mmu-mir-30d, mmu-mir-6965, mmu-mir-721, mmu-mir-8090, mmu-mir-34c, mmu-mir-7118,
mmu-mir-7050, mmu-mir-6951, mmu-mir-5120, mmu-mir-3082, mmu-mir-7074, mmu-mir-3064, mmu-mir-7a-1, mmu-mir-3091, mmu-mir-140, mmu-mir-6938, mmu-mir-7087, mmu-mir-5619, mmu-mir-7067, mmu-mir-6967-1, mmu-mir-5131, mmu-mir-7020, mmu-mir-3077, mmu-mir-6403, mmu-mir-872, mmu-mir-7648, mmu-mir-6900, mmu-mir-700, mmu-mir-7046, mmu-mir-5123, mmu-mir-7651,
mmu-mir-301a, mmu-mir-146b, mmu-mir-500, mmu-mir-143, mmu-mir-19b-1, mmu-mir-3084-1, mmu-mir-130b, mmu-mir-7075, mmu-mir-32, mmu-mir-6902, mmu-mir-7092, mmu-mir-139, mmu-mir-181a-1, mmu-mir-7069, mmu-mir-686, mmu-mir-8098, mmu-mir-8118, mmu-mir-8097, mmu-mir-181a-2, mmu-mir-8108, mmu-mir-7663, mmu-mir-29b-1, mmu-mir-694, mmu-mir-3971, mmu-mir-199a-2,
mmu-mir-6371, mmu-mir-7018, mmu-mir-1957a, mmu-mir-6391, mmu-mir-7073, mmu-mir-6948, mmu-mir-7664, mmu-mir-6400, mmu-mir-6971, mmu-mir-6908, mmu-mir-7225, mmu-mir-5625, mmu-mir-8112, mmu-mir-7019, mmu-mir-3109, mmu-mir-677, mmu-mir-362, mmu-mir-1981, mmu-mir-455, mmu-mir-1960, mmu-mir-6541, mmu-mir-7650

Transcription factor: Hdac2 (histone deacetylase 2)
